# SUPT6H

Organism: Homo sapiens
Source: miEAA, NPInter precursor

microRNAs (2):
hsa-mir-210, hsa-mir-6838
